Transcription factor: HSF1 (heat shock transcription factor 1)
Species: Homo sapiens
Database: ChEA3 tissue library, urinary
Content: genes co-expressed with the factor in samples of this tissue

Co-expressed genes (300):
FZR1, FBXL6, KLF16, ZC3H3, XAB2, BORCS8-MEF2B, SART1, RNF126, NCLN, KLC2, ADCK5, SHARPIN, RALY, MED16, REXO1, AKT1S1, SIRT6, MAP2K2, GPR137, GPAA1, CPSF1, PRKCSH, GNB2, FPGS, HGS,
SCRIB, MAF1, AP3D1, CSNK1G2, LMF2, SGTA, OGFR, SH3GL1, INTS1, CIZ1, PPP6R1, CHMP1A, POLRMT, SF3A2, GMEB2, MED25, ARHGAP39, TMUB1, VPS37C, DCAF15, ACD, SLC75A1, RCE1, GNA11, SLC25A22,
ABHD16B, SLC52A2, TAF6, DYNC2I2, TMEM259, DPP9, POLR2E, TMEM184B, NELFB, ADRM1, HGH1, AP2A1, ZNF668, SMPD4, SLC4A2, DOHH, RAB35, MLLT1, ATP13A1, FBXW5, MEPCE, CPTP, RUSC1, ZNF579, NPRL3,
GFUS, PEX14, ZNF865, RELA, ATG4D, NDOR1, BAG6, TMEM250, PCNX3, ZDHHC12, CACTIN, HMG20B, CANT1, CEP131, SNAPC2, BTBD2, MRPL4, CYC1, ABCB8, SLC10A3, NFKBIL1, TRAPPC14, LONP1, TRMT61A, UBALD2,
VAC14, CC2D1A, BOP1, MAEA, BCAR1, RPS6KA4, ADAT3, MYPOP, PTBP1, ZNF296, RANBP3, NECAB3, GLI4, FAM174C, PIK3R2, UCKL1, KEAP1, TELO2, MAP7D1, CCDC85B, SLC38A12, DVL1, SLC39A3, CRTC2, SLC27A4,
MTSS2, RECQL4, TAB1, UPF1, RAVER1, ZFPL1, PRPF6, RNF26, FLII, RAB40C, FBXW9, PIAS4, TRAF7, HSPBP1, PTGES2, MED15, IKBKG, STX10, MRPL38, FGFRL1, CDC34, CCDC124, EVI5L, STK11, PIGT,
ZNRF2P1, NACC1, ZNF784, DDA1, FOXP4, RNF31, CDC37, PTPN23, RPL28, ZDHHC8, PACSIN3, ZNF408, MIGA2, PPDPF, MIIP, NCOR2, SBNO2, SHKBP1, CCDC61, ZSWIM9, NOC4L, ZNF777, TOR2A, ABCD1, NSUN5,
ATG2A, ARF5, STARD3, BRAT1, SNX8, MLF2, AC002398.9, CAMK2N2, NELFA, FAAP100, ZNF653, TRABD, DDX54, TMEM201, NCKIPSD, PUF60, RAD23A, DRAP1, GAS2L1, EML3, LRRC14, B3GAT3, SCYL1, ZNF787, TUBB4B,
ARFGAP1, ALG12, DGAT1, PTDSS2, TRMT1, PRR7, SPINDOC, RHOT2, PIP5K1C, SF3B4, SREBF2, EEF1D, BSG, TECR, CCDC22, THOP1, SAC3D1, MOSPD3, MRGBP, NPDC1, CHLSN, ST6GALNAC4, GDI1, TAF6L, EPHA2,
GIT1, ZNF837, AGPAT2, COPE, TYK2, HDGF, WDR18, MEX3D, PHRF1, CCND3, PSMD3, ENKD1, HRAS, ARMC6, RAB1B, KIAA2013, REPIN1, SDF4, ATG9A, ZYX, SLC66A1, PLPPR2, ALG3, RPUSD1, LSM14B,
MAPK7, EDC4, RANGAP1, MAP3K11, SUPT5H, OTX1, STRN4, UBQLN4, DNAJC5, PPP1R35, DHX38, STK40, HDAC10, CEP170B, MRPL2, VPS9D1, DHPS, IRF2BP1, CTBP1, ADISSP, DDX39A, TBC1D25, CLCN7, YIPF2, SNAPC4,
PYCR3, INTS15, PRCC, PICK1, PNPLA2, IRAK1, TMEM161A, TK1, AKT1, EEFSEC, TREX1, CTU2, SSNA1, ARHGEF18, MRM1, MLST8, GIPC1, ZBTB17, ZBTB45, BBLN, MEN1, TSSK6, OGFOD3, USP20, TUSC1
